Organism: Homo sapiens
Source: Harmonizome dataset NURSA Protein Complexes
Set type: protein complex
Association: protein-protein complex associations by identification of protein in complex recovered using IP-MS
Measurement: protein complex by immuno-precipitation followed by mass spectrometry

Genes (381):
RFC2 DDX19A EXOSC6 JUNB RPL13 DARS1 SNRNP40 RBMX RPL4 FNBP4 RSRC2 REXO4 RSL1D1 MATR3 CDC73 ZFR EPRS1 HSPA5 EEF1G DDX46 H1-3 RFC3 NPM1 RPL18A SRSF3
DHX37 BAZ1B DHX8 SF3B1 HSPA4 LOC100129307 RPL17P39 MIDEAS NUMBL DDX51 PRRC2A ELOA HNRNPA0 GTF3C1 SEPTIN2 TARDBP PRPF6 RPL24 WTAP RPL15 SF3B2 HMGA1 DHX9 RPSA PABPC1
DLAT RPL10A GATAD2B GAPDH YBX1 SMARCE1 CDK13 PRPF40A TRIP13 PRPF31 HP1BP3 MRPS31 TOP2A TOP2B NHP2 SMC3 SRPK1 HNRNPM CCNK POLR1C CNOT12 PAXBP1 YWHAE RPL8 RPL13A
BRIX1 PBRM1 RBM28 ZC3H13 RBM39 WDR82 EIF6 C12orf43 ZNF599 SRFBP1 NDRG1 DDX21 HNRNPC PNO1 PRPF8 PABPC4 RPL14 BCL7C HSPB1 H1-1 PTGES2 NUMA1 ILF2 CPAP NIFK
NUDT21 RPL29 INTS12 RBM10 SMARCD1 RUVBL2 TUBB MTA2 GLYR1 PGK1 HSPA1L MDC1 ORC1 RCN1 GTF3C3 PRPF4 ILF3 SMARCC2 PA2G4 RPL7 RPS9 SART1 MYBBP1A MOV10 SAFB
SLTM RPL19 CACNA2D1 WDR33 PWP2 RPL5 RPLP0 NKRF RPL7A HDAC4 RPL18 DDX17 CNOT11 CHD4 HNRNPA1L2 GATAD2A DSP TPR RBM25 GTPBP4 LUC7L RBMXL1 TUBB2B HNRNPA1 CTCF
U2AF2 PLRG1 CHTOP TUBB3 WBP11 HCFC1 GTF2I DDX5 DDX23 GANAB IQGAP1 DMAP1 CHERP SF3B4 HNRNPH2 CPSF6 NOP2 TRIM56 PRP4K TBL3 RPS3A HSP90AA1 RPL23A PDIA3 HSPA1B
SNRPA1 RPL17 PCBP1 SF3B3 HNRNPD XAB2 SNIP1 TSR1 HNRNPUL2 EXOSC7 HNRNPU CEP170 EXOSC8 RECQL CMAS TUBB4B WDR3 RSBN1L CSTA PRPF19 SRRM1 RBM26 TOP1 TAF10 BARD1
ENO3 SFSWAP TPD52L2 TRIP12 ZC3H18 TKT RBBP4 ACTC1 ARCN1 DIDO1 SRRM2 NOP56 BAZ1A SRSF5 THRAP3 EIF4A3 HSP90B1 POLR1E VIM RPL10 PHGDH CD2BP2 NAT10 TRIM21 NOP16
AVL9 TMF1 ALDOA EBNA1BP2 ACTB RPS8 RFC5 CCAR1 XRCC6 DDX50 RBM23 KNOP1 HNRNPA3 RPS7 NOLC1 CDC5L GTF3C2 CSE1L SMARCA5 HSPA8 BYSL KIFC1 ALYREF RPS6 EIF2S1
RPS2 KPNA2 TPI1 ZFP91 HNRNPF RRP12 RPS3 EFTUD2 FUBP1 ETS2 CARD17P H1-10 LUC7L3 UBAP2L SFPQ DDX55 YBX3 SHKBP1 TCOF1 DYNC1LI1 FASN IPO11 U2AF1 CDK12 PCBP3
H1-2 SNRPA BUD13 ENO1 POLDIP3 WDR36 LYAR TUBB6 HSP90AB1 RBBP7 RPL11 SMARCA4 CPSF7 EEF1D FIP1L1 WDR5 SYNCRIP YWHAB CCT5 CCDC86 PRRC2C LOC729774 MAGED2 EEF1A2 EXOSC9
MKI67 SRRT SCAF11 RUVBL1 TOP1MT PARP1 PUF60 RPS4Y1 RFC1 STIP1 ARID2 NUP160 RPL21 CIMAP1B PYM1 ADGB MTREX YTHDC2 DDX39A HSPA9 YWHAZ NEO1 TRIM28 NACA RBM15
ANXA1 ANXA2 KCTD3 FBLL1 TUBA3E PDHX HSPA6 SNRNP200 HNRNPR HNRNPUL1 RPL3 HNRNPA2B1 TFIP11 RBM14 HNRNPAB RPL6 PKM RBM27 LUC7L2 RFC4 TUBA1B ARHGEF2 HNRNPH3 MSH6 CCAR2
PCBP2 RPL23AP5 SRSF7 NUCLEOLIN EXOSC4 SCAF4 POLR1A EEF1A1 HNRNPK EPM2A EXOSC10 RRBP1 ZFC3H1 GPATCH4 SRSF1 PSME3 FLNA TAGLN3 SET CFAP20 RPS4X EIF4A1 HRNR XRN2 DDX56
DHX15 DKC1 HIRA NFIC DDX24 EXOSC2

Set: BL2461 (DDX5)
